Cystitis
Homo sapiens, Enrichr library DisGeNET

Set type: genes associated with a disease
Resource: https://www.disgenet.org

Genes (55):
- PTGS2 (prostaglandin-endoperoxide synthase 2)
- MPO (myeloperoxidase)
- NGF (nerve growth factor)
- TRPV4 (transient receptor potential cation channel subfamily V member 4)
- SERPINB2 (serpin family B member 2)
- TACR1 (tachykinin receptor 1)
- F2RL3 (F2R like thrombin or trypsin receptor 3)
- IL1B (interleukin 1 beta)
- TP53 (tumor protein p53)
- MUC1 (mucin 1, cell surface associated)
- IL2 (interleukin 2)
- IL11 (interleukin 11)
- MUC2 (mucin 2, oligomeric mucus/gel-forming)
- ITGA6 (integrin subunit alpha 6)
- NFKB1 (nuclear factor kappa B subunit 1)
- RELA (RELA proto-oncogene, NF-kB subunit)
- ADCYAP1 (adenylate cyclase activating polypeptide 1)
- SERPINE1 (serpin family E member 1)
- HTRA1 (HtrA serine peptidase 1)
- NAIP (NLR family apoptosis inhibitory protein)
- REG3G (regenerating family member 3 gamma)
- CAT (catalase)
- KDR (kinase insert domain receptor)
- ITIH4 (inter-alpha-trypsin inhibitor heavy chain 4)
- F2RL1 (F2R like trypsin receptor 1)
- CX3CR1 (C-X3-C motif chemokine receptor 1)
- PTX3 (pentraxin 3)
- PAWR (pro-apoptotic WT1 regulator)
- BDNF (brain derived neurotrophic factor)
- RASSF1 (Ras association domain family member 1)
- UPRT (uracil phosphoribosyltransferase homolog)
- MUC5AC (mucin 5AC, oligomeric mucus/gel-forming)
- POMC (proopiomelanocortin)
- CX3CL1 (C-X3-C motif chemokine ligand 1)
- EMP1 (epithelial membrane protein 1)
- TAT (tyrosine aminotransferase)
- PTGER4 (prostaglandin E receptor 4)
- TNF (tumor necrosis factor)
- PWAR4 (Prader Willi/Angelman region RNA 4)
- IL10 (interleukin 10)
- ERBB2 (erb-b2 receptor tyrosine kinase 2)
- NGFR (nerve growth factor receptor)
- SOD1 (superoxide dismutase 1)
- SOD2 (superoxide dismutase 2)
- CSF3 (colony stimulating factor 3)
- IL4 (interleukin 4)
- ITGB4 (integrin subunit beta 4)
- MIF (macrophage migration inhibitory factor)
- CAMP (cathelicidin antimicrobial peptide)
- IL18 (interleukin 18)
- RRM2 (ribonucleotide reductase regulatory subunit M2)
- LTA (lymphotoxin alpha)
- ADCYAP1R1 (ADCYAP receptor type I)
- ISG15 (ISG15 ubiquitin like modifier)
- ESR2 (estrogen receptor 2)
